# Interferon/interleukin receptor domain

Organism: Homo sapiens
Source: Enrichr library InterPro Domains 2019
Set type: genes whose proteins contain a domain or belong to a family
Resource: https://www.ebi.ac.uk/interpro/

Genes (9):
- IL10RB (interleukin 10 receptor subunit beta)
- CSF2RB (colony stimulating factor 2 receptor subunit beta)
- IL20RA (interleukin 20 receptor subunit alpha)
- IL20RB (interleukin 20 receptor subunit beta)
- F3 (coagulation factor III, tissue factor)
- IFNAR1 (interferon alpha and beta receptor subunit 1)
- IFNAR2 (interferon alpha and beta receptor subunit 2)
- IL22RA2 (interleukin 22 receptor subunit alpha 2)
- IFNGR2 (interferon gamma receptor 2)
